# ZNF438 (zinc finger protein 438)

Organism: Homo sapiens
Source: ChEA3 tissue library, brain
Content: genes co-expressed with the factor in samples of this tissue

Co-expressed genes (300):
UBR1, LPAR6, CDK5RAP2, RP4-742C19.12, LRRC74A, UTF1, IGF1, KLHL12, SPCS2P3, TPR, OR52V1P, MRPL45P1, RPN2, CIAPIN1, AC069063.2, ASPM, C18orf54, TOP2A, RP11-59K5.1, ZNF99, COX6B1P3, NBPF14, GPX6, AC016292.3, COX6CP6,
ITGB8, GAPDHP69, ANGPTL1, LLNLR-285B5.1, C3orf70, NUSAP1, RP11-153M7.3, RP11-641C17.4, KIF14, SEPTIN7, TMPRSS5, SAR1A, SCAND3P1, EFHB, PRR4, CSTF1, ZNF652, RP11-503I22.2, NOSTRIN, BUB1, DEFB123, RP11-1084J3.1, NBPF10, RP11-690C23.4, H2BC2P,
TIPIN, SLC35F1, SPCS2, SOX9, FAM171B, KRTAP5-5, RFTN2, CDK1, TRAV27, HBP1, RP3-363L9.1, RDH16, N4BP2L2, TEX14BP, TMEM154, RP11-98J23.2, PARP15, SS18, PDCD4, SRGAP2C, CENPF, FBXL7, ARID2, RP11-811I15.1, FBXO45,
SLC9A3P2, KIF23, SIN3A, WDR64, HMGN2P15, CLN5, MOB3C, DBI, AASS, HEATR5A, RP1-96H9.5, DMRTA2, CENPE, C11orf65, NDC80, TTK, SNRPGP10, SPATA6L, ACSM3, RANBP17, CTB-51E13.1, RP11-572P18.1, RP11-432M8.8, RP11-460G11.2, DCTN4,
PNPLA8, RP11-526A4.1, HMGN2P7, RP11-34P13.15, CTCFL, SGO2, NT5DC4, UBA6, CFAP107, ZGRF1, THOC2, CHD9, CCNB2, ALPK1, C6orf62, AEBP2, SRGAP2B, RP11-500M8.7, RP11-57K17.1, ANKRD10, AC006946.12, APPBP2, LDHAL6CP, DCLRE1C, TCF12,
PPP6R3, BARD1, TAS1R3, IFI44L, SRSF3, TFPI, RP5-849H19.2, FAM228B, HAT1, TRIM59, POTEC, TRAPPC3L, MMS22L, CKAP2L, AP002962.1, B3GALT1, KIF11, MKI67, PIGV, G2E3, ZNF443, ASB11, STK17B, CACNB2, XRCC4,
TIGIT, RP4-800G7.1, FAM76A, TCF4, ECI2, HMGXB4, KIF20A, REXO1L1P, GALR1, SIGLEC15, SALL3, NFIA, LRRC37A14P, SMC2, RNASE10, CCDC18, RAD51AP1, PTTG1, BORCS7-ASMT, ELMOD2, NFRKB, HTN1, PAG1, WEE1, CNTN6,
AKR1B15, RP1-152L7.5, DDX60L, WTAP, CTC-421K24.1, SYNE2, ACSM2A, LRRC3B, STAC3, MAP3K1, PCBD2, RP11-234B24.6, ZMAT1, ZNF233, F2RL3, PTPRZ1, CTD-2554C21.2, MORF4L1, KIF20B, SULT1C5P, XKR5, VNN3P, RP11-360D2.1, CNOT2, INSL6,
CSNK1A1, RP11-453N18.1, RP11-619A10.1, SUGT1, NECTIN4, ANKRD20A19P, MS4A4E, SCART1, FANCM, GLYATL1, GAD1, ZNF440, PLIN5, RPL30P3, TOB1, DUSP8P2, RP11-85L21.5, BAZ2B, FANCI, C4orf36, ZNF626, EYS, SLC22A25, MCTP2, RPL12P5,
BTF3P14, EIF4E, OPHN1, RP11-9J18.1, LDHC, RP11-484L7.2, RP11-1070B7.3, ORC4, FNIP1, CYSLTR1, KIF18A, MTIF3, TLK1, ZEB1, RTKN2, MAB21L4, CREB5, POLQ, CLEC17A, CLPS, SNX13, GGNBP1, GSG1, NUP155, SGCE,
DERL2, USP21, ARL6IP1, BNIP3P37, SDCBP, KDM5A, CENPK, ZNF638, STX8P1, PDS5B, PLCE1, FCRL3, ASB4, SPN, USP9Y, TECRL, RP11-673C5.1, CKS2, TCAF2, TCTN3, CCND2, RP11-268I9.1, FNDC7, NXNL2, EPPIN,
ZNF471, ZNF442, RP11-749H20.3, TBC1D32, ANKRD44, SPDYE2, KIR3DX1, TIGD1, AC007677.2, ETV5, TMC2, RBM17P3, ZNF586, MARCKS, PTPN22, ASTN2, CEP112, TRIP11, PCMTD1, ARHGAP15, AC005477.1, CEP192, PON2, HMGN2, CTD-3107M8.1
